# vein disease

Organism: Homo sapiens
Source: Harmonizome dataset DISEASES Experimental Gene-Disease Association Evidence Scores
Set type: disease
Association: gene-disease associations by integrating evidence from experimental studies
Measurement: genetic association by data aggregation from genome-wide association and other genetic association studies

A vascular disease that is located_in a vein. (Human Disease Ontology, DOID_866)

Genes (9):
- ABO (ABO, alpha 1-3-N-acetylgalactosaminyltransferase and alpha 1-3-galactosyltransferase)
- F5 (coagulation factor V)
- F11 (coagulation factor XI)
- FGG (fibrinogen gamma chain)
- NME7 (NME/NM23 family member 7)
- CNTN6 (contactin 6)
- OTUD7A (OTU deubiquitinase 7A)
- SUSD1 (sushi domain containing 1)
- SV2C (synaptic vesicle glycoprotein 2C)
